Transcription factor: MYC2 (AT1G32640)
Species: Arabidopsis thaliana
Database: AGRIS AtRegNet

Confirmed direct targets, PMID 25533953 (1):
AT4G28370

Confirmed direct targets, repressed (2):
CAB1, RBCS1A

Unconfirmed direct targets, activated, PMID 12509522 (2):
- ADH1 (alcohol dehydrogenase 1)
- RD22 (BURP domain-containing protein)
